Organism: Homo sapiens
Source: TFLink, small- and large-scale evidence (part 1 of 2)

Targets (6838):
AAMDC, AAMP, AAR2, AARS1, AARS2, AARSD1, AASDH, AASS, ABAT, ABCA2, ABCA5, ABCA7, ABCB6, ABCB8, ABCB9, ABCC12, ABCD1, ABCD3, ABCD4, ABCE1, ABCF2, ABCF3, ABHD10, ABHD11, ABHD12,
ABHD13, ABHD14A-ACY1, ABHD14B, ABHD15, ABHD17A, ABHD17B, ABHD18, ABHD3, ABI1, ABI2, ABI3, ABL1, ABLIM2, ABLIM3, ABRACL, ABRAXAS2, ABT1, ABTB2, ABTB3, ACAA1, ACAA2, ACAD10, ACADS, ACADSB, ACAP2,
ACAT1, ACBD3, ACBD5, ACD, ACER2, ACER3, ACIN1, ACKR2, ACLY, ACO2, ACOT11, ACOT13, ACOT8, ACOX1, ACOX3, ACP2, ACP4, ACSL3, ACSL4, ACTL10, ACTL6A, ACTL6B, ACTN1, ACTN3, ACTR1A,
ACTR1B, ACTR2, ACTR3, ACTR5, ACVR1, ACVR1B, ACVR2A, ACVRL1, ACY1, ACYP1, ADA, ADAD2, ADAM10, ADAM12, ADAM15, ADAM17, ADAM9, ADAMTS1, ADAMTS4, ADAMTS5, ADAMTS7, ADAR, ADAT1, ADAT2, ADCK1,
ADCY1, ADCY4, ADD1, ADGRA1, ADGRE3, ADGRF3, ADGRG3, ADGRG6, ADGRL4, ADH5, ADHFE1, ADIRF, ADISSP, ADK, ADM, ADNP, ADO, ADORA2A, ADORA2B, ADPRM, ADPRS, ADSL, ADSS2, AEBP1, AEN,
AFF4, AFG1L, AFG2B, AFTPH, AGA, AGAP1, AGAP3, AGBL2, AGBL3, AGBL5, AGFG1, AGFG2, AGL, AGMAT, AGPAT5, AGPS, AGRN, AHCTF1, AHCYL2, AHI1, AHNAK, AHSA1, AHSA2P, AIDA, AIFM1,
AIFM2, AIG1, AIMP2, AIP, AIRE, AIRIM, AJUBA, AK7, AK9, AKAP1, AKAP10, AKAP5, AKAP8, AKAP8L, AKIP1, AKIRIN1, AKIRIN2, AKR1B1, AKR1D1, AKT1, AKT2, ALAD, ALCAM, ALDH16A1, ALDH18A1,
ALDH1B1, ALDH4A1, ALDH6A1, ALDH7A1, ALG10, ALG10B, ALG14, ALG3, ALG6, ALG8, ALKBH1, ALKBH2, ALKBH3, ALKBH4, ALKBH6, ALKBH8, ALMS1, ALOXE3, ALPK1, ALS2, ALS2CL, ALX1, ALYREF, AMD1, AMDHD1,
AMDHD2, AMER1, AMIGO2, AMN1, AMPD3, ANAPC1, ANAPC15, ANAPC2, ANAPC4, ANAPC5, ANG, ANGEL1, ANGPTL4, ANGPTL8, ANKFY1, ANKHD1, ANKHD1-EIF4EBP3, ANKIB1, ANKLE2, ANKMY1, ANKRA2, ANKRD11, ANKRD13B, ANKRD13C, ANKRD13C-DT,
ANKRD13D, ANKRD16, ANKRD17, ANKRD18A, ANKRD18B, ANKRD23, ANKRD24, ANKRD28, ANKRD31, ANKRD33, ANKRD33B, ANKRD34A, ANKRD35, ANKRD37, ANKRD39, ANKRD40, ANKRD42, ANKRD46, ANKRD49, ANKRD50, ANKRD52, ANKRD54, ANKRD7, ANKS1A, ANKS3,
ANKUB1, ANKZF1, ANLN, ANO5, ANO8, ANP32A, ANP32E, ANPEP, ANTKMT, ANTXR1, ANXA11, ANXA2R, ANXA4, ANXA6, AOPEP, AP1AR, AP1M1, AP1S1, AP1S2, AP2A1, AP2S1, AP3B1, AP3B2, AP3M1, AP3M2,
AP3S1, AP4B1, AP4E1, AP4M1, AP5M1, AP5S1, AP5Z1, APAF1, APBA3, APBB2, APBB3, APC, APC2, APEH, APEX1, APEX2, API5, APIP, APLF, APLP2, APMAP, APOB, APOLD1, APOO, APPBP2,
APPL1, APPL2, APRT, APTX, AQR, ARAF, ARAP1, ARAP3, ARB2A, ARCN1, AREL1, ARF1, ARF3, ARF6, ARFGAP1, ARFGEF2, ARFGEF3, ARFIP1, ARFIP2, ARFRP1, ARHGAP1, ARHGAP10, ARHGAP12, ARHGAP18, ARHGAP19,
ARHGAP20, ARHGAP21, ARHGAP22, ARHGAP26, ARHGAP31, ARHGAP4, ARHGAP42, ARHGDIA, ARHGDIG, ARHGEF1, ARHGEF11, ARHGEF12, ARHGEF17, ARHGEF18, ARHGEF28, ARHGEF37, ARID1A, ARID2, ARID3B, ARID4A, ARID4B, ARIH1, ARIH2, ARK2N, ARL1,
ARL13B, ARL14EP, ARL15, ARL16, ARL2, ARL2-SNX15, ARL2BP, ARL3, ARL4A, ARL5A, ARL5B, ARL6IP1, ARL6IP4, ARL6IP5, ARL6IP6, ARL8B, ARMC12, ARMC7, ARMC8, ARMC9, ARMCX4, ARMH1, ARMH3, ARMH4, ARNT,
ARPC1A, ARPC1B, ARPC2, ARPC3, ARPC4, ARPC4-TTLL3, ARPC5, ARPC5L, ARPIN, ARPIN-AP3S2, ARRB1, ARRB2, ARRDC2, ARSD, ARSJ, ART1, ART3, ART4, ART5, ARV1, ARVCF, ASAH1, ASAP1, ASAP3, ASB1,
ASB6, ASB7, ASCC2, ASCC3, ASDURF, ASF1B, ASGR1, ASH2L, ASL, ASNS, ASNSD1, ASPH, ASPM, ASXL1, ASXL2, ATAD2, ATAD2B, ATAD3A, ATAD3B, ATAD5, ATF1, ATF2, ATF4, ATF7, ATF7-NPFF,
ATF7IP, ATG12, ATG13, ATG14, ATG16L1, ATG16L2, ATG2A, ATG2B, ATG3, ATG4A, ATG4B, ATG4C, ATG5, ATG7, ATG9A, ATL1, ATMIN, ATOSB, ATP13A1, ATP13A4, ATP1A3, ATP1B3, ATP2A1, ATP2A3, ATP2B1,
ATP2B4, ATP5F1A, ATP5F1B, ATP5F1C, ATP5F1D, ATP5F1E, ATP5IF1, ATP5MC1, ATP5ME, ATP5MK, ATP5PD, ATP6AP1, ATP6AP1L, ATP6V0A2, ATP6V0D1, ATP6V0E1, ATP6V1A, ATP6V1E1, ATP6V1G1, ATP6V1H, ATP7A, ATP8A1, ATP8B2, ATP8B3, ATPAF2,
ATPSCKMT, ATR, ATRAID, ATRIP, ATRN, ATXN1, ATXN10, ATXN1L, ATXN2, ATXN7, ATXN7L3, ATXN7L3B, AUNIP, AUP1, AURKA, AURKAIP1, AVEN, AVL9, AVPR2, AXDND1, AXIN1, AZI2, B3GALNT1, B3GALNT2, B3GALT6,
B3GAT3, B3GNT7, B3GNT8, B4GALT1, B4GALT2, B4GAT1, B9D1, B9D2, BAALC, BABAM1, BACE1, BACE2, BAD, BAG1, BAG3, BAG4, BAG5, BAHCC1, BAIAP3, BAK1, BANF1, BAP18, BARD1, BATF2, BAX,
BAZ1B, BAZ2A, BBIP1, BBLN, BBOF1, BBS10, BBS12, BBS4, BBS7, BBX, BCAP31, BCAR3, BCAS1, BCAS2, BCAS3, BCAT2, BCCIP, BCDIN3D, BCKDHA, BCKDHB, BCL11B, BCL2L1, BCL2L11, BCL2L12, BCL2L13,
BCL2L2, BCL3, BCL6, BCL6B, BCL7B, BCLAF1, BCR, BDNF, BECN1, BEND3, BEST2, BET1L, BFSP1, BHLHE40, BHLHE41, BICD1, BICD2, BICDL1, BICRAL, BIN3, BIRC2, BIRC6, BIVM, BIVM-ERCC5, BKGD,
BLACE, BLK, BLM, BLOC1S1, BLOC1S2, BLOC1S3, BLOC1S4, BLOC1S5, BLOC1S5-TXNDC5, BLOC1S6, BLTP2, BLTP3A, BLVRB, BLZF1, BMP2K, BMP8A, BMPR1B, BMPR2, BMS1, BNC1, BNC2, BNIP2, BNIP3L, BOD1L1, BOP1,
BORA, BORCS5, BORCS6, BORCS7, BORCS7-ASMT, BORCS8, BPGM, BRAP, BRAT1, BRCA1, BRCA2, BRCC3, BRD8, BRD9, BRF2, BRI3, BRINP2, BRIP1, BRME1, BRMS1, BRMS1L, BRPF1, BRSK1, BRSK2, BRWD3,
BSCL2, BSDC1, BTAF1, BTBD1, BTBD10, BTBD18, BTBD19, BTBD8, BTBD9, BTF3, BTF3L4, BTG1, BTK, BTRC, BUB3, BUD13, BUD31, BYSL, BZW2, C10orf143, C11orf16, C11orf24, C11orf65, C11orf68, C11orf71,
C11orf91, C11orf96, C11orf98, C12orf43, C12orf60, C14orf119, C14orf132, C15orf40, C15orf62, C16orf46, C16orf86, C17orf100, C17orf107, C17orf75, C18orf21, C18orf32, C18orf54, C19orf12, C19orf25, C19orf38, C19orf44, C19orf47, C19orf48P, C19orf73, C1D,
C1GALT1C1, C1orf174, C1orf21, C1orf232, C1orf50, C1orf52, C1orf74, C1orf94, C1QTNF5, C1QTNF6, C1RL, C21orf58, C21orf91, C22orf23, C22orf46P, C2CD2, C2CD2L, C2CD3, C2CD5, C2orf15, C2orf42, C2orf68, C2orf69, C2orf76, C2orf81,
C2orf92, C3orf38, C4orf33, C4orf46, C5AR2, C5orf15, C5orf22, C5orf34, C5orf52, C5orf63, C6orf120, C6orf141, C6orf52, C6orf58, C6orf62, C7orf57, C8B, C8G, C8orf33, C8orf44, C8orf58, C8orf74, C8orf76, C8orf82, C9,
C9orf40, C9orf72, C9orf85, CA11, CA13, CAAP1, CAB39, CABCOCO1, CABP4, CACFD1, CACHD1, CACNA1G, CACNA1S, CACNG6, CACNG8, CACTIN, CACUL1, CAGE1, CALCOCO1, CALHM2, CALM1, CALM2, CALM3, CALR, CALR3,
CALU, CAMK1, CAMK2D, CAMK2N1, CAMK2N2, CAMKMT, CAMLG, CAMSAP2, CAMTA1, CAMTA2, CAND1, CANT1, CAP1, CAPG, CAPN10, CAPN12, CAPN5, CAPNS1, CAPRIN1, CAPRIN2, CAPS2, CAPZA1, CAPZB, CARD19, CARD9,
CARF, CARS2, CASKIN2, CASP2, CASP3, CASTOR1, CASZ1, CAT, CATSPERD, CATSPERE, CATSPERG, CATSPERZ, CAV1, CAVIN3, CBFA2T3, CBL, CBLC, CBLL1, CBLN3, CBR1, CBR3, CBR4, CBX2, CBX3, CBX5,
CBX6, CBY1, CC2D1A, CC2D1B, CCAR1, CCAR2, CCBE1, CCDC102B, CCDC106, CCDC107, CCDC117, CCDC121, CCDC124, CCDC126, CCDC13, CCDC134, CCDC137, CCDC138, CCDC14, CCDC148, CCDC15, CCDC150, CCDC157, CCDC163, CCDC167,
CCDC171, CCDC174, CCDC184, CCDC24, CCDC25, CCDC27, CCDC28A, CCDC28A-AS1, CCDC30, CCDC32, CCDC38, CCDC40, CCDC43, CCDC51, CCDC57, CCDC6, CCDC61, CCDC62, CCDC68, CCDC69, CCDC7, CCDC71, CCDC71L, CCDC77, CCDC82,
CCDC83, CCDC85B, CCDC85C, CCDC86, CCDC87, CCDC88A, CCDC90B, CCDC93, CCDC97, CCL17, CCL27, CCM2L, CCN1, CCN3, CCNA2, CCNB1, CCNB2, CCND1, CCND2, CCND3, CCNE1, CCNG1, CCNG2, CCNH, CCNI,
CCNK, CCNL2, CCNO, CCNT1, CCNT2, CCNYL1, CCP110, CCPG1, CCR6, CCRL2, CCT2, CCT4, CCT5, CCT6A, CCT7, CCZ1, CCZ1B, CD164, CD22, CD276, CD2BP2, CD300C, CD300LB, CD300LG, CD40,
CD46, CD55, CD58, CD59, CD63, CD72, CD8A, CD93, CDC123, CDC20, CDC23, CDC25A, CDC25B, CDC25C, CDC26, CDC27, CDC37L1, CDC40, CDC42, CDC42BPB, CDC42EP2, CDC42EP4, CDC42SE1, CDC45, CDC50A,
CDC6, CDC73, CDCA2, CDCA3, CDCA4, CDCA5, CDCA7, CDCA8, CDH2, CDH24, CDH5, CDHR2, CDIN1, CDK1, CDK11A, CDK11B, CDK12, CDK13, CDK20, CDK5RAP1, CDK5RAP2, CDK5RAP3, CDK6, CDKAL1, CDKL3,
CDKL5, CDKN2A, CDKN2AIP, CDKN2C, CDKN2D, CDKN3, CDS2, CDV3, CEACAM19, CEBPE, CEBPZ, CEBPZOS, CELSR1, CELSR3, CEMP1, CENATAC, CENPA, CENPBD1P, CENPH, CENPK, CENPO, CENPP, CENPQ, CENPU, CENPW,
CEP104, CEP120, CEP126, CEP131, CEP135, CEP15, CEP152, CEP170B, CEP192, CEP250, CEP295, CEP350, CEP43, CEP44, CEP55, CEP57, CEP57L1, CEP63, CEP68, CEP76, CEP83, CEP85, CEP89, CEP95, CEPT1,
CERS5, CERT1, CES2, CETN2, CETN3, CFAP119, CFAP184, CFAP20, CFAP206, CFAP210, CFAP298, CFAP298-TCP10L, CFAP299, CFAP300, CFAP36, CFAP410, CFAP418, CFAP53, CFAP57, CFAP58, CFAP61, CFAP91, CFAP96, CFDP1, CGAS,
CGB7, CGGBP1, CGRRF1, CHAF1A, CHAMP1, CHCHD2, CHCHD3, CHCHD4, CHCHD5, CHCHD6, CHCT1, CHD1L, CHD2, CHD6, CHD7, CHD8, CHD9, CHEK2, CHERP, CHFR, CHKA, CHKB-CPT1B, CHLSN, CHML, CHMP1A,
CHMP1B, CHMP2A, CHMP2B, CHMP3, CHMP4A, CHMP4B, CHMP5, CHN1, CHORDC1, CHP1, CHPF, CHPF2, CHRAC1, CHRM4, CHRNA5, CHRND, CHST1, CHST14, CHST2, CHSY3, CHTF8, CHTOP, CHUK, CHURC1, CHURC1-FNTB,
CIAO1, CIAO2A, CIAO2B, CIAO3, CIAPIN1, CIB1, CIB2, CIC, CILP, CIMIP5, CINP, CIP2A, CIPC, CIRBP, CIRSR, CISH, CIT, CITED2, CITED4, CKAP2L, CKMT2, CKS1B, CKS2, CLASP1, CLASP2,
CLASRP, CLBA1, CLCA1, CLCF1, CLCN1, CLCN2, CLCN6, CLCNKA, CLDN23, CLDN6, CLEC11A, CLEC16A, CLHC1, CLIC3, CLINT1, CLIP1, CLK1, CLMB, CLN3, CLNS1A, CLP1, CLPP, CLPX, CLSPN, CLSTN1,
CLTA, CLTB, CLTC, CLTCL1, CMAS, CMC1, CMPK1, CMSS1, CMTM1, CMTM3, CMTM7, CMTM8, CMTR1, CNBD2, CNBP, CNGA1, CNGA4, CNIH1, CNIH3, CNIH4, CNN2, CNN3, CNNM3, CNNM4, CNOT1,
CNOT10, CNOT11, CNOT12, CNOT2, CNOT4, CNOT7, CNOT9, CNPPD1, CNPY3, CNPY4, CNRIP1, CNST, CNTD1, CNTFR, CNTLN, CNTNAP1, CNTRL, CNTROB, COA1, COA3, COA4, COA5, COA6, COA8, COG2,
COG3, COG4, COG6, COG7, COG8, COIL, COL13A1, COL24A1, COL5A1, COLGALT1, COMMD1, COMMD10, COMMD2, COMMD5, COMMD6, COMMD8, COMMD9, COMP, COMT, COP1, COPA, COPB2, COPE, COPG1, COPG2,
COPS3, COPS6, COPS7A, COPS7B, COPS8, COPZ1, COQ10A, COQ10B, COQ3, COQ4, COQ6, COQ7, COQ8A, COQ9, CORO1C, CORO2A, CORO2B, COTL1, COX10, COX11, COX14, COX15, COX17, COX19, COX20,
COX5A, COX5B, COX6A1, COX6A2, COX6B1, COX7C, COX8A, COXFA4, CPAP, CPD, CPEB2, CPEB3, CPEB4, CPLANE1, CPLANE2, CPN2, CPNE1, CPOX, CPS1, CPSF1, CPSF2, CPSF3, CPSF4, CPSF6, CPSF7,
CPT1C, CPTP, CRABP2, CRAMP1, CRAT, CREB1, CREB3, CREB3L2, CREB3L4, CREBL2, CREBRF, CREG1, CREG2, CRELD1, CREM, CRIP1, CRIPAK, CRISPLD1, CRKL, CRLF1, CRLF3, CRLS1, CROT, CRTAP, CRTC2,
CRY2, CRYBA2, CS, CSE1L, CSF1, CSF1R, CSF2, CSF3, CSGALNACT2, CSKMT, CSNK1A1, CSNK1D, CSNK1E, CSNK1G1, CSNK1G2, CSNK1G3, CSNK2A1, CSRP2, CSTB, CSTF1, CSTF2, CSTF2T, CSTPP1, CTBP2, CTCF,
CTDNEP1, CTDSP1, CTDSP2, CTDSPL, CTDSPL2, CTNNBIP1, CTNNBL1, CTNND1, CTNS, CTPS1, CTR9, CTSC, CTSE, CTTN, CTTNBP2NL, CTU1, CTU2, CUEDC2, CUL1, CUL2, CUL3, CUL5, CUL7, CUL9, CUX2,
CWC15, CWC22, CWC27, CWF19L1, CWF19L2, CXCR4, CXorf38, CYB561, CYB561A3, CYB561D1, CYB561D2, CYB5A, CYB5B, CYB5D1, CYB5D2, CYB5R4, CYB5R5, CYBC1, CYC1, CYCS, CYLD, CYP11B2, CYP20A1, CYP26A1, CYP2E1,
CYP2R1, CYP2U1, CYP39A1, CYP46A1, CYP4V2, CYREN, CYSRT1, CYTH2, DAAM1, DAB1, DAD1, DAGLA, DAPK3, DARS2, DAZAP1, DBF4, DBF4B, DBI, DBNDD1, DBNL, DBR1, DBT, DCAF1, DCAF11, DCAF13,
DCAF15, DCAF16, DCAF17, DCAF4, DCAF5, DCAF7, DCAF8, DCAKD, DCBLD2, DCLRE1A, DCLRE1B, DCP1A, DCP1B, DCP2, DCPH1, DCTN3, DCTN4, DCTN5, DCTN6, DCTPP1, DCUN1D3, DCUN1D4, DCUN1D5, DCXR, DDA1,
DDAH1, DDB2, DDHD1, DDI2, DDIT4, DDOST, DDX10, DDX18, DDX19A, DDX19B, DDX20, DDX21, DDX27, DDX39A, DDX3X, DDX42, DDX46, DDX47, DDX49, DDX50, DDX54, DDX55, DDX59, DDX6, DEAF1,
DECR1, DEDD, DEDD2, DEF6, DELE1, DEMA1, DENND2B, DENND2C, DENND4A, DENND6A, DENND6B, DENR, DEPDC1B, DEPDC4, DEPDC5, DEPP1, DEPTOR, DERA, DERL1, DERL2, DERPC, DESI1, DET1, DEXI, DFFA,
DGCR8, DGKA, DGKD, DGKE, DGKQ, DGUOK, DHCR7, DHDDS, DHDH, DHFR, DHODH, DHPS, DHRS1, DHRS12, DHRS13, DHRS3, DHTKD1, DHX15, DHX29, DHX30, DHX33, DHX34, DHX36, DHX37, DHX38,
DHX40, DHX57, DHX58, DHX8, DHX9, DIAPH1, DIAPH3, DICER1, DIDO1, DIO1, DIP2A, DIPK1A, DIPK2A, DIRAS2, DIS3, DIS3L2, DIXDC1, DKKL1, DLAT, DLEC1, DLG2, DLG4, DLGAP5, DLST, DLX1,
DLX4, DMAC2L, DMAP1, DMRTA1, DMRTA2, DMTF1, DMWD, DMXL2, DNAAF10, DNAAF11, DNAAF3, DNAAF5, DNAAF8, DNAH2, DNAH3, DNAH6, DNAH7, DNAI4, DNAI7, DNAJA1, DNAJA2, DNAJB12, DNAJB14, DNAJB2, DNAJB4,
DNAJB5, DNAJB9, DNAJC1, DNAJC10, DNAJC13, DNAJC14, DNAJC17, DNAJC19, DNAJC2, DNAJC24, DNAJC25, DNAJC25-GNG10, DNAJC27, DNAJC4, DNAL1, DNAL4, DNASE1, DNASE1L1, DNLZ, DNM1, DNM1L, DNM2, DNMT1, DNTTIP1, DOCK1,
DOCK10, DOCK11, DOCK4, DOCK5, DOCK6, DOCK7, DOLK, DOLPP1, DOP1A, DOP1B, DORIP1, DPAGT1, DPH1, DPH2, DPH3, DPH7, DPM1, DPM3, DPP3, DPP8, DPY19L3, DPY19L4, DPYSL2, DPYSL3, DR1,
DRAM2, DRAP1, DRC10, DRC3, DRC4, DRC8, DRC9, DRD1, DRG1, DRG2, DRGX, DROSHA, DSCAML1, DSCC1, DSE, DSG3, DSN1, DSTN, DSTYK, DTD1, DTD2, DTL, DTNA, DTWD1, DTWD2,
DTX3L, DTYMK, DUS3L, DUSP1, DUSP10, DUSP11, DUSP12, DUSP18, DUSP2, DUSP23, DUSP4, DUSP5, DUSP6, DUSP7, DUT, DVL1, DVL3, DYNC1H1, DYNC1I2, DYNC1LI1, DYNC2I2, DYNLL1, DYNLRB1, DYNLRB2, DYNLT1,
DYNLT2B, DYNLT4, DYNLT5, DYRK1B, DYRK2, DYRK3, DZIP3, E2F3, E2F4, E2F5, E2F7, E4F1, EAF1, EAF2, EAPP, EARS2, EBF1, EBPL, ECH1, ECHDC1, ECHDC2, ECM1, ECSIT, ECT2, EDC4,
EDEM1, EDEM2, EDEM3, EDF1, EDN1, EDRF1, EEA1, EED, EEF1AKMT4-ECE2, EEF1B2, EEF1E1, EEF1E1-BLOC1S5, EEF1G, EEF2, EEF2K, EEFSEC, EEIG2, EEPD1, EFCAB11, EFCAB14, EFCAB6, EFCAB7, EFEMP2, EFHB, EFHD1,
EFL1, EFNA2, EFNA3, EFNA5, EFNB2, EGFL7, EGLN2, EGR1, EGR3, EGR4, EHBP1L1, EHD4, EHHADH, EHMT1, EI24, EID2B, EIF1, EIF1AD, EIF1B, EIF2A, EIF2AK1, EIF2AK3, EIF2AK4, EIF2B1, EIF2B2,
EIF2B3, EIF2B4, EIF2S1, EIF2S2, EIF2S3, EIF3A, EIF3D, EIF3G, EIF3J, EIF3K, EIF3M, EIF4A1, EIF4A2, EIF4A3, EIF4B, EIF4E3, EIF4EBP2, EIF4EBP3, EIF4ENIF1, EIF4G2, EIF4G3, EIF4H, EIF5A2, EIF5B, EIF6,
EIPR1, ELAC1, ELAC2, ELAVL1, ELF5, ELK1, ELK4, ELL, ELL2, ELMO3, ELMOD2, ELOC, ELOF1, ELOVL1, ELOVL3, ELOVL5, ELOVL6, ELP2, ELP4, EMC1, EMC3, EMC4, EMC6, EMC7, EMC8,
EMC9, EME1, EME2, EMG1, EML1, EML3, EML4, EML5, EML6, EMSY, ENC1, ENDOV, ENHO, ENKD1, ENKUR, ENO3, ENO4, ENOPH1, ENPP3, ENPP4, ENSA, ENTPD7, ENTR1, ENY2, EOGT,
EOLA1, EOLA2, EP300, EP400, EP400P1, EPB41, EPB41L2, EPB41L4A, EPB41L4B, EPB41L5, EPG5, EPHA2, EPHA4, EPHB3, EPHB4, EPM2AIP1, EPN1, EPOR, EPS8, EPS8L2, EPSTI1, ERAP1, ERBB2, ERBB4, ERBIN,
ERC1, ERCC3, ERCC4, ERCC6, ERCC6L2, ERF, ERG28, ERGIC1, ERGIC2, ERGIC3, ERH, ERI2, ERI3, ERLEC1, ERLIN2, ERLN, ERMAP, ERMN, ERMP1, ERO1B, ERP29, ERP44, ERRFI1, ERV3-1, ERVK3-1,
ESAM, ESCO1, ESF1, ESPN, ESPNL, ESR2, ESRRA, ESYT1, ESYT3, ETAA1, ETF1, ETFA, ETFB, ETFDH, ETFRF1, ETS2, ETV1, ETV3, ETV6, EVA1C, EVC, EVC2, EVI5L, EVL, EVPL,
EWSR1, EXD1, EXD2, EXD3, EXO1, EXOC1, EXOC2, EXOC3, EXOC3L1, EXOC3L2, EXOC4, EXOC5, EXOC6B, EXOC8, EXOSC1, EXOSC2, EXOSC4, EXOSC5, EXOSC6, EXOSC9, EXT1, EXT2, EXTL2, EYA3, EZH2,
EZR, F2RL1, F2RL3, F8, FAAP100, FAAP20, FAAP24, FADD, FADS2, FAF1, FAF2, FAHD2A, FAIM, FAIM2, FAM107A, FAM110A, FAM111A, FAM111B, FAM114A2, FAM117A, FAM117B, FAM120AOS, FAM13A, FAM149B1, FAM151A,
FAM156A, FAM161A, FAM161B, FAM167B, FAM168A, FAM168B, FAM171B, FAM174A, FAM174C, FAM187A, FAM199X, FAM204A, FAM216A, FAM218A, FAM219A, FAM227B, FAM228B, FAM229B, FAM234A, FAM241B, FAM32A, FAM3A, FAM3D, FAM43A, FAM50A,
FAM50B, FAM76A, FAM76B, FAM86C1P, FAM89B, FAM8A1, FAM91A1, FANCB, FANCD2, FANCE, FANCG, FANCI, FANCL, FANCM, FAR1, FARP2, FARSA, FARSB, FASN, FASTK, FASTKD1, FASTKD2, FASTKD3, FASTKD5, FAU,
FBF1, FBH1, FBL, FBN1, FBP1, FBRS, FBXL12, FBXL13, FBXL14, FBXL17, FBXL18, FBXL19, FBXL5, FBXL8, FBXL9P, FBXO11, FBXO15, FBXO17, FBXO21, FBXO22, FBXO24, FBXO28, FBXO32, FBXO33, FBXO34,
FBXO36, FBXO38, FBXO4, FBXO42, FBXO45, FBXO46, FBXO48, FBXO5, FBXO7, FBXW11, FBXW2, FBXW5, FBXW7, FBXW8, FBXW9, FCF1, FCHO2, FCHSD1, FCHSD2, FDPS, FDX1, FDXR, FEM1A, FEM1B, FEN1,
FER1L5, FERMT1, FERMT3, FERRY3, FEZF1, FFAR4, FGD4, FGD6, FGF18, FGF5, FGF7, FGFR1OP2, FH, FHIP1A, FHIP1B, FHOD1, FHOD3, FIBP, FICD, FIG4, FIP1L1, FIS1, FKBP10, FKBP14, FKBP15,
FKBP1A, FKBP2, FKBP3, FKBP7, FLAD1, FLCN, FLII, FLNC, FLOT2, FLRT1, FLRT2, FLT3LG, FLVCR1, FLYWCH1, FLYWCH2, FMC1, FMO5, FN1, FNBP1, FNBP4, FNDC3B, FNDC4, FNDC8, FOLR3, FOS,
FOSB, FOSL1, FOSL2, FOXA3, FOXC2, FOXD3, FOXF1, FOXH1, FOXI1, FOXK2, FOXL1, FOXL2NB, FOXM1, FOXN2, FOXN3, FOXO6, FOXQ1, FOXRED1, FOXS1, FPGT, FRA10AC1, FRAS1, FRAT1, FRAT2, FRMD3,
FRMD4B, FRMD5, FRMD8, FRRS1, FRS2, FRS3, FRY, FRYL, FSAF1, FSCN3, FSIP1, FSTL4, FSTL5, FTH1, FUBP1, FUBP3, FUCA1, FUNDC1, FUS, FUT4, FXR2, FXYD5, FXYD7, FYCO1, FYN,
FYRD1, FYTTD1, FZD1, FZD2, FZD4, FZD7, FZD8, FZR1, G2E3, G3BP1, G3BP2, G6PC3, G6PD, GAA, GAB1, GAB2, GABARAP, GABARAPL1, GABARAPL2, GABPB1, GABPB2, GADD45A, GADD45B, GADD45G, GAK,
GAL, GALE, GALM, GALNS, GALNT10, GALNT18, GALNT4, GALNT6, GALNT7, GALR2, GALT, GAN, GANAB, GANC, GAPDH, GAPVD1, GAR1, GARIN1A, GARS1, GART, GAS1, GAS2, GAS2L1, GAS2L3, GATA3,
GATA6, GATAD1, GATAD2A, GATAD2B, GATB, GATC, GATM, GBA2, GBF1, GBX2, GCA, GCAT, GCDH, GCFC2, GCH1, GCKR, GCN1, GCSH, GDAP2, GDE1, GDF15, GDF5, GDF5-AS1, GDF7, GDI1,
GDPD1, GDPD5, GDPGP1, GEMIN2, GEMIN6, GEMIN7, GEMIN8, GEN1, GET1, GET3, GET4, GFER, GFM2, GFOD2, GFPT1, GFPT2, GGA1, GGCT, GGCX, GGH, GGPS1, GGT7, GHDC, GHITM, GHRHR,
GID4, GID8, GIGYF2, GIMAP7, GIMAP8, GIN1, GINM1, GINS4, GIP, GIPC1, GIPC2, GIT2, GJB5, GJC2, GLB1L, GLCCI1, GLCE, GLDC, GLE1, GLI1, GLI4, GLIPR1L1, GLIPR1L2, GLMP, GLO1,
GLRX, GLRX3, GLS, GLS2, GLT8D1, GLT8D2, GLTP, GLYATL2, GM2A, GMCL1, GMEB1, GMEB2, GMIP, GMNN, GMPPA, GMPPB, GMPR2, GMPS, GNA12, GNAI3, GNAT1, GNAT2, GNAZ, GNB4, GNG11,
GNG12, GNG3, GNG5, GNGT2, GNL2, GNL3L, GNPAT, GNPDA1, GNPDA2, GNPTG, GOLGA2, GOLGA3, GOLGA5, GOLGA7, GOLGB1, GOLIM4, GOLM2, GOLPH3, GOLPH3L, GOLT1B, GON4L, GOPC, GORAB, GOSR1, GOSR2,
GOT1, GPAA1, GPATCH1, GPATCH11, GPATCH2, GPATCH2L, GPATCH4, GPATCH8, GPBAR1, GPBP1L1, GPC1, GPC2, GPER1, GPN2, GPR108, GPR135, GPR137, GPR137C, GPR148, GPR155, GPR158, GPR162, GPR19, GPR21, GPR4,
GPR50, GPR63, GPRC5B, GPRIN1, GPS2, GPX1, GPX4, GRAMD2A, GRB2, GRHPR, GRIK4, GRIN2C, GRK4, GRK5, GRK6, GRM8, GRN, GRPEL2, GRSF1, GRWD1, GSK3A, GSK3B, GSKIP, GSPT1, GSPT2,
GSS, GSTCD, GSTM4, GSTP1, GSTZ1, GTF2A1, GTF2A2, GTF2E1, GTF2E2, GTF2H1, GTF2H3, GTF2I, GTF3A, GTF3C1, GTF3C2, GTF3C3, GTF3C4, GTF3C5, GTF3C6, GTPBP1, GTPBP2, GTPBP3, GTPBP8, GTSE1, GUCD1,
GUCY1A2, GUCY1B1, GUF1, GUK1, GULP1, GVQW3, GXYLT1, GYG1, GYS1, GZF1, H1-10, H1-4, H1-5, H2AC11, H2AJ, H2AX, H2AZ1, H2AZ2, H2BC4, H2BC5, H3C1, H4C1, HAAO, HACD2, HACD4,
HACE1, HACL1, HACL2, HAPSTR1, HARBI1, HARS2, HAT1, HAUS1, HAUS2, HAUS3, HAUS4, HAUS5, HAUS6, HAUS8, HAVCR2, HAX1, HBEGF, HBP1, HCCS, HCFC1, HCFC2, HCLS1, HDAC1, HDAC10, HDAC3,
HDAC4, HDAC6, HDDC3, HDGF, HDGFL2, HDHD2, HEATR1, HEATR5A, HEATR5B, HECTD1, HECTD3, HELB, HELQ, HEMK1, HERC3, HERC4, HERC6, HERPUD1, HES1, HES7, HESX1, HEXIM1, HEY1, HGH1, HGS,
HGSNAT, HHATL, HHEX, HHIPL1, HIBADH, HIC1, HIGD1A, HIGD2A, HIGD2B, HIKESHI, HINFP, HINT2, HIP1, HIRA, HIRIP3, HJURP, HJV, HLCS, HLF, HLTF, HLX, HM13, HMBOX1, HMBS, HMCES,
HMCN1, HMG20A, HMG20B, HMGA1, HMGB1, HMGB2, HMGCS1, HMGN1, HMGN4, HMGXB4, HNRNPA0, HNRNPA1, HNRNPA2B1, HNRNPA3, HNRNPC, HNRNPDL, HNRNPF, HNRNPL, HNRNPR, HNRNPU, HNRNPUL1, HNRNPUL2, HNRNPUL2-BSCL2, HOMER1, HOMER2,
HOMEZ, HOXA1, HOXA10, HOXA11, HOXA2, HOXA4, HOXA5, HOXA6, HOXA7, HOXB13, HOXB2, HOXB3, HOXB4, HOXB6, HOXD3, HOXD8, HPCA, HPF1, HPS1, HPS4, HPS5, HPS6, HPX, HRCT1, HROB,
HS1BP3, HS3ST3B1, HSBP1, HSCB, HSD11B1L, HSD17B10, HSD17B12, HSD3B7, HSF2BP, HSP90B1, HSPA14, HSPA4, HSPA5, HSPA9, HSPB2, HSPB2-C11orf52, HSPB6, HSPBAP1, HSPE1, HSPE1-MOB4, HSPG2, HSPH1, HTATIP2, HTD2, HTR1B,
HTR7, HTRA2, HTRA3, HTT, HUS1, HYAL2, HYAL3, HYCC1, HYCC2, HYI, HYKK, HYOU1, IARS1, IARS2, IBA57, IBTK, ICAM1, ICE2, ID1, ID3, IDE, IDH1, IDH3A, IDH3B, IDH3G,
IDI1, IDNK, IDUA, IER2, IER5, IER5L, IFFO1, IFI6, IFIH1, IFIT5, IFITM3, IFNAR1, IFNGR1, IFT122, IFT140, IFT172, IFT20, IFT22, IFT27, IFT38, IFT52, IFT70A, IFT70B, IFT74, IFT81,
IFT88, IGF1R, IGF2, IGF2BP1, IGF2BP2, IGF2BP3, IGF2R, IGFBP6, IGFBP7, IGHMBP2, IKBIP, IKBKB, IKZF4, IKZF5, IL10RB, IL12A, IL12B, IL17RA, IL17RC, IL17RD, IL17RE, IL1R1, IL1RAP, IL1RAPL2, IL23A,
IL27RA, IL2RB, IL31, IL32, IL5, IL5RA, IL6R, IL6ST, IL7, ILF3, ILK, ILRUN, IMMP1L, IMMT, IMP4, IMPA2, IMPDH2, INAFM1, INAFM2, INCA1, INCENP, ING1, ING2, ING3, ING4,
ING5, INHBA, INIP, INKA2, INO80, INO80B, INO80B-WBP1, INO80C, INO80D, INO80E, INPP1, INPP5A, INPP5B, INPP5F, INPP5K, INPPL1, INSC, INSIG1, INSIG2, INSRR, INTS1, INTS11, INTS14, INTS4, INTS5,
INTS7, INTS9, INVS, IP6K1, IP6K3, IPO13, IPO4, IPO7, IPO8, IPO9, IPPK, IQCB1, IQCH, IQGAP1, IQUB, IRAG1, IRAK1BP1, IRAK4, IRF2, IRF2BP1, IRF2BPL, IRF3, IRF6, IRF9, IRGQ,
IRX5, ISCU, ISG20, ISG20L2, ISL1, ISOC2, IST1, ISY1, ITCH, ITFG2, ITGA11, ITGA2, ITGA3, ITGA4, ITGA5, ITGA6, ITGA7, ITGAV, ITGB1BP1, ITGB2, ITGB5, ITGB8, ITIH4, ITK, ITPKB,
ITPKC, ITPR1, ITPR3, ITPRIP, ITPRIPL2, ITSN1, ITSN2, IVNS1ABP, IWS1, IZUMO1, IZUMO2, IZUMO4, JAG1, JAG2, JAGN1, JAK1, JAM3, JARID2, JKAMP, JMJD4, JMJD6, JMJD7, JMJD8, JOSD1, JOSD2,
JPT2, JRKL, JSRP1, JUN, JUNB, JUND, JUP, KANK2, KANK3, KANSL1L, KANSL2, KANSL3, KAT14, KAT2B, KAT5, KAT6A, KAT7, KATNB1, KATNIP, KAZALD1, KBTBD4, KBTBD6, KBTBD7, KBTBD8, KCNAB3,
KCNB1, KCNC4, KCNG1, KCNJ1, KCNK15, KCNK7, KCNMB3, KCNMB4, KCNN1, KCNS1, KCTD10, KCTD11, KCTD15, KCTD16, KCTD20, KCTD21, KCTD5, KCTD7, KCTD9, KDELR3, KDM1A, KDM1B, KDM2A, KDM2B, KDM3B,
KDM4A, KDM4B, KDM4D, KDM5A, KDM5B, KDM5C, KDM6A, KDM7A, KDM8, KDSR, KHDC1, KHDC4, KHDRBS1, KHK, KHSRP, KIAA0753, KIAA0825, KIAA1191, KIAA1328, KIAA1549L, KIAA1958, KICS2, KIF11, KIF14, KIF18A,
KIF18B, KIF1B, KIF20A, KIF20B, KIF21A, KIF21B, KIF22, KIF23, KIF26A, KIF2A, KIF2C, KIF3B, KIF4A, KIF5B, KIF9, KIFBP, KIN, KISS1R, KIZ, KLC1, KLC2, KLF10, KLF11, KLF15, KLF16,
KLF6, KLHDC10, KLHDC3, KLHDC4, KLHL11, KLHL17, KLHL18, KLHL20, KLHL22, KLHL23, KLHL24, KLHL26, KLHL27, KLHL42, KLHL6, KLHL7, KLHL9, KLLN, KLRG1, KMT2A, KMT2B, KMT2D, KMT2E, KMT5A, KMT5B,
KMT5C, KNOP1, KNTC1, KPNA2, KPNA4, KPNA5, KPNA6, KPNB1, KPTN, KRABD2, KRABD3, KRABD5, KRAS, KRCC1, KRI1, KRIT1, KRR1, KRT10-AS1, KRT26, KRT7, KRT79, KRT8, KRTCAP2, KTI12, KXD1,
KYAT3, L2HGDH, L3HYPDH, L3MBTL2, LACC1, LACTB, LACTB2, LACTBL1, LAG3, LAMB1, LAMB2, LAMC1, LAMTOR1, LAMTOR2, LAMTOR3, LAMTOR4, LAMTOR5, LAP3, LAPTM4A, LAPTM5, LARP1B, LARP4B, LARP7, LARS1, LARS2,
LAS1L, LASP1, LASP1NB, LATS1, LBH, LBHD1, LCA5, LCA5L, LCK, LCLAT1, LCMT1, LCMT2, LCOR, LCORL, LCTL, LDAH, LDB1, LDHA, LDLRAD2, LDLRAP1, LEMD2, LEMD3, LEO1, LEPR, LEPROTL1,
LETM1, LETM2, LETMD1, LFNG, LGALS1, LHB, LHFPL5, LHPP, LHX4, LHX5, LIAS, LIAT1, LIG1, LIG4, LIMA1, LIMD1, LIMK2, LIMS1, LIN28A, LIN37, LIN52, LIN54, LIN7C, LINC02898, LINC02961,
LIPA, LIPT1, LLPH, LMAN2, LMAN2L, LMBR1, LMBR1L, LMBRD2, LMF1, LMLN, LMNB1, LMNB2, LMTK2, LMTK3, LNP1, LNPEP, LNX1, LNX2, LOC102723971, LOC112694756, LOC730098, LONP1, LONP2, LONRF3, LOX,
LOXL1, LPAR1, LPCAT1, LPCAT2, LPCAT3, LPCAT4, LPIN2, LPP, LPXN, LRATD2, LRBA, LRCH3, LRCH4, LRFN1, LRFN2, LRFN4, LRIF1, LRIG1, LRIG2, LRP11, LRP12, LRP2, LRP2BP, LRP3, LRP6,
LRPPRC, LRRC1, LRRC14, LRRC20, LRRC23, LRRC24, LRRC26, LRRC28, LRRC40, LRRC41, LRRC42, LRRC45, LRRC46, LRRC47, LRRC57, LRRC58, LRRC59, LRRC7, LRRC74A, LRRC74B, LRRC8A, LRRC8B, LRRC8C, LRRCC1, LRRIQ3,
LRSAM1, LRWD1, LSG1, LSM10, LSM14B, LSM3, LSM4, LSM5, LSM8, LTAP1, LTBP3, LTN1, LTO1, LTV1, LUC7L, LUC7L2, LUC7L3, LUZP1, LXN, LY6K, LY75, LYAR, LYL1, LYN, LYNX1,
LYPD5, LYPLA2, LYPLAL1, LYRM1, LYRM2, LYRM7, LYSMD1, LYSMD3, LYSMD4, LZIC, LZTR1, M6PR, MAB21L4, MACIR, MACO1, MACROD1, MAD2L1, MAD2L1BP, MAD2L2, MADCAM1, MADD, MAEA, MAF, MAF1, MAFB,
MAFG, MAGEF1, MAGI1, MAGI2, MAGI3, MAGOH, MAGOHB, MAIP1, MALT1, MAMDC4, MAML1, MAN1A1, MAN1A2, MAN1B1, MAN1C1, MAN2A1, MAN2B2, MAN2C1, MANBA, MANBAL, MANF, MAP1A, MAP1B, MAP1LC3B, MAP1S,
MAP2K1, MAP2K3, MAP2K5, MAP3K1, MAP3K10, MAP3K11, MAP3K12, MAP3K13, MAP3K3, MAP3K5, MAP3K6, MAP3K7, MAP4K1, MAP4K2, MAP4K3, MAP9, MAPDA, MAPK1, MAPK10, MAPK13, MAPK14, MAPK1IP1L, MAPK7, MAPK8IP3, MAPK9,
MAPKAP1, MAPKAPK3, MAPKAPK5, MAPKBP1, MAPRE2, MARCHF2, MARCHF3, MARCHF4, MARCHF5, MARCHF6, MARCHF7, MARCKSL1, MARK2, MARK3, MARK4, MARS2, MARVELD1, MASTL, MAT2A, MATCAP1, MATCAP2, MATR3, MAU2, MAX, MAZ,
MBD2, MBD5, MBD6, MBIP, MBTD1, MBTPS1, MBTPS2, MCAM, MCAT, MCEE, MCFD2, MCL1, MCM10, MCM3, MCM3AP, MCM4, MCM5, MCM6, MCM7, MCM8, MCMBP, MCMDC2, MCOLN1, MCPH1, MCRIP1,
MCRIP2, MCRS1, MCU, MCUB, MDH1, MDH1B, MDH2, MDK, MDM2, MDM4, MDN1, ME1, MEAF6, MECOM, MED1, MED10, MED11, MED14, MED17, MED18, MED19, MED20, MED21, MED22, MED23,
MED26, MED28, MED29, MED30, MED31, MED4, MED6, MED8, MEF2B, MEF2D, MEGF10, MEGF8, MEGF9, MEIS1, MEIS2, MELK, MELTF, MEPCE, MERTK, METTL13, METTL14, METTL15, METTL16, METTL17, METTL18,
METTL21A, METTL23, METTL25, METTL25B, METTL26, METTL27, METTL3, METTL4, METTL5, METTL8, MEX3B, MFAP1, MFAP3, MFF, MFGE8, MFN1, MFN2, MFRP, MFSD1, MFSD2A, MFSD6, MGAT2, MGAT5, MGAT5B, MGME1,
MGRN1, MGST2, MGST3, MIB1, MIB2, MICALL1, MICALL2, MICOS10, MICOS10-NBL1, MICOS13, MICU1, MICU2, MIDN, MIEF2, MIER1, MIF4GD, MIGA2, MIIP, MIMS1, MINDY1, MINDY2, MINDY3, MINDY4, MINPP1, MIOS,
MIP, MIPEP, MIR9-1HG, MIS12, MIS18BP1, MISFA, MITD1, MKI67, MKKS, MKLN1, MKNK1, MKRN1, MKRN2, MKX, MLEC, MLF2, MLH1, MLH3, MLLT1, MLLT3, MLPH, MLX, MLYCD, MMACHC, MMADHC,
MME, MMP1, MMP14, MMP15, MMP16, MMP7, MMRN2, MMS19, MMS22L, MMUT, MN1, MNT, MOB1A, MOB1B, MOB2, MOB3C, MOCOS, MOCS3, MOGS, MOK, MON1B, MON2, MORC2, MORC3, MORF4L1,
MORN1, MORN2, MORN3, MORN4, MOSPD1, MOSPD2, MOSPD3, MOXD1, MPC1, MPG, MPHOSPH10, MPHOSPH6, MPHOSPH8, MPLKIP, MPND, MPRIP, MPV17L2, MPZL3, MRAP2, MRC2, MRE11, MRFAP1L1, MRGBP, MRM2, MRM3,
MROH1, MROH2A, MRPL10, MRPL12, MRPL13, MRPL14, MRPL16, MRPL17, MRPL18, MRPL20, MRPL21, MRPL27, MRPL28, MRPL3, MRPL30, MRPL32, MRPL33, MRPL34, MRPL39, MRPL4, MRPL40, MRPL43, MRPL44, MRPL46, MRPL47,
MRPL49, MRPL50, MRPL51, MRPL52, MRPL54, MRPL55, MRPL57, MRPL58, MRPL9, MRPS10, MRPS11, MRPS12, MRPS14, MRPS16, MRPS18A, MRPS18C, MRPS2, MRPS21, MRPS23, MRPS26, MRPS28, MRPS30, MRPS31, MRPS34, MRPS7,
MRPS9, MRRF, MRTFA, MSANTD1, MSANTD2, MSANTD4, MSH2, MSMO1, MSMP, MSN, MSRB1, MST1R, MT1X, MT2A, MTA2, MTAP, MTBP, MTCH1, MTCL3, MTERF1, MTERF2, MTERF3, MTERF4, MTF1, MTF2,
MTFP1, MTFR1, MTFR1L, MTFR2, MTG1, MTG2, MTHFD1, MTHFS, MTIF2, MTIF3, MTM1, MTMR12, MTMR14, MTMR4, MTMR9, MTNAP1, MTOR, MTPN, MTR, MTRES1, MTRF1, MTRF1L, MTRR, MTSS2, MTTP

Transcription factor: BMPR1A (bone morphogenetic protein receptor type 1A)
